GO term: K63-linked deubiquitinase activity
Species: Xenopus laevis
Database: Gene Ontology annotations
Description: Hydrolysis of a ubiquitin unit from a ubiquitinated protein linked via the Lys63 residue of ubiquitin.
Identifier: GO:0061578
Synonyms: K63-specific deubiquitinase activity; Lys63-specific deubiquitinase activity
Parent terms: is a deubiquitinase activity
Aspect: molecular function
Evidence codes: IEA electronic annotation; ISS sequence or structural similarity

Genes annotated directly (1):
- stambp.L (STAM binding protein L homeolog): enables, IEA; ISS

Genes annotated directly: enables, IEA (4):
stambp.S, stambpl1.S, otud4.S, stambpl1.L
